GO term: pre-mRNA branch point binding
Species: Xenopus tropicalis
Database: Gene Ontology annotations
Description: Binding to a pre-mRNA branch point sequence, located upstream of the 3' splice site.
Identifier: GO:0045131
Parent terms: is a pre-mRNA binding
Aspect: molecular function
Evidence codes: IEA electronic annotation

Genes annotated directly (1):
- sf1 (splicing factor 1): enables, IEA
